clarithromycin
Homo sapiens, DSigDB

Evidence: text mining of abstracts

Genes named with it (16):
- MUC5AC (mucin 5AC, oligomeric mucus/gel-forming): PMID 24792977, 24309435, 22577246, 24910464, 20619258, 21642590
- HSPD1 (heat shock protein family D (Hsp60) member 1): PMID 20534038, 21628944, 20548899, 23850022, 20118538, 24809859
- CDT1 (chromatin licensing and DNA replication factor 1): PMID 23210726, 20069466, 20069466, 21812004, 23292024, 20621639
- CYGB (cytoglobin): PMID 24155058, 23514827, 22447511, 21242274, 23738582, 21950641
- IL6 (interleukin 6): PMID 22697905, 22559798, 21665488, 22993930, 22370922, 22761540
- CYP2C8 (cytochrome P450 family 2 subfamily C member 8): PMID 21540107, 20633187, 24833855, 20559522, 24599773, 20533108
- KSR1 (kinase suppressor of ras 1): PMID 21678346, 22516132, 23964038, 19949056, 21356542, 23569822
- IL10 (interleukin 10): PMID 21665488, 22993930, 22564837, 23199585, 23663489, 23475766
- PPIG (peptidylprolyl isomerase G): PMID 20305307, 22792095, 24656156, 23806476, 23567068, 22852287
- OPTN (optineurin): PMID 21757966, 22370922, 22761540, 23129507, 23129507, 21293544
- ATP4A (ATPase H+/K+ transporting subunit alpha): PMID 23653944, 21346353, 23537368, 23253473, 22820908, 23616223
- MPO (myeloperoxidase): PMID 21757966, 23279717, 22677362, 25022293, 22537345, 24496145
- CD4 (CD4 molecule): PMID 22947084, 19699671, 21388558, 24946829, 23074553, 21418688
- HLP (hyperkeratosis lenticularis perstans): PMID 21540107, 21508859, 23137860, 20230210, 20230210, 23514827
- TNF (tumor necrosis factor): PMID 22993930, 21353492, 22896605, 25022293, 20046053, 20046053
- NFKBIL1 (NFKB inhibitor like 1): PMID 23738582, 23748747, 23748747, 22170330, 22170330
